# Lysinuric Protein Intolerance

Organism: Homo sapiens
Source: DisGeNET, all sources
Class: Disease or Syndrome

Score 0.3 or more (1):
SLC7A7

Score below 0.1, mostly text-mined (20):
SLC3A2, SLC7A6, SLC7A5, LAT, CSF2, MYH7, APAF1, BCL2, CXCL10, OAT, CFP, PSMB6, CCL21, SLC7A2, TLR4, YY1, SLC7A9, SLC7A8, DLL1, NAGS

UMLS: C0268647
